Organism: Homo sapiens
Source: miEAA, NPInter mature

microRNAs (2):
- hsa-miR-21-3p
- hsa-miR-31-5p

microRNA set: circ 0026344
